Organism: Sus scrofa
Source: Gene Ontology annotations
Aspect: biological process
Evidence codes: IEA electronic annotation

Genes annotated directly (1):
- ZBTB46 (zinc finger and BTB domain containing 46): involved in, IEA

GO term: tolerance induction in gut-associated lymphoid tissue
Tolerance induction taking place in the gut-associated lymphoid tissue (GALT).
Identifier: GO:0002394
Synonyms: tolerance induction in GALT
Parent terms: is a immune response in gut-associated lymphoid tissue; is a tolerance induction in mucosal-associated lymphoid tissue
